lipophagy
Canis lupus familiaris, Gene Ontology annotations

The selective degradation of lipid droplets by macroautophagy.

Identifier: GO:0061724
Parent terms: is a macroautophagy
Aspect: biological process
Evidence codes: IEA electronic annotation; ISS sequence or structural similarity

Genes annotated directly (4):
- RAB7A (RAB7A, member RAS oncogene family): involved in, ISS
- PDZD8 (PDZ domain containing 8): involved in, IEA
- AUP1 (AUP1 lipid droplet regulating VLDL assembly factor): involved in, IEA
- SPART (spartin): involved in, IEA
